microRNA set: polysome binding (GO:1905538)
Species: Mus musculus
Database: miEAA, GO Annotations indirect mature

microRNAs (31):
- mmu-miR-297b-3p
- mmu-miR-466f-3p
- mmu-miR-298-5p
- mmu-miR-17-5p
- mmu-miR-383-5p
- mmu-miR-466p-3p
- mmu-miR-466c-3p
- mmu-miR-297a-5p
- mmu-miR-615-5p
- mmu-miR-1198-5p
- mmu-miR-3074-5p
- mmu-miR-125b-5p
- mmu-miR-370-3p
- mmu-miR-466o-3p
- mmu-miR-466d-3p
- mmu-miR-362-3p
- mmu-let-7a-5p
- mmu-miR-30e-5p
- mmu-miR-717
- mmu-miR-466l-3p
- mmu-miR-466m-3p
- mmu-miR-181a-5p
- mmu-let-7c-5p
- mmu-miR-467g
- mmu-miR-466a-3p
- mmu-miR-1b-5p
- mmu-miR-466e-3p
- mmu-miR-466b-3p
- mmu-miR-503-5p
- mmu-miR-9-5p
- mmu-miR-329-3p
